# TG(18:3(9Z,12Z,15Z)/14:0/18:3(9Z,12Z,15Z))[iso3]

Organism: Homo sapiens
Source: Harmonizome dataset HMDB Metabolites of Enzymes
Set type: metabolite
Association: protein-metabolite associations by manual literature curation
Measurement: association by literature curation

Genes (26):
APOC2, CEL, CES1, DGAT1, DGAT2, GPAT3, LIPC, LIPE, LIPF, LIPG, LPL, MGLL, MOGAT1, MOGAT2, MOGAT3, MTTP, P4HB, PLB1, PLIN4, PNLIP, PNLIPRP1, PNLIPRP2, PNLIPRP3, PNPLA2, PNPLA3,
PNPLA4

Link: http://www.hmdb.ca/metabolites/HMDB10497
